atrial fibrillation new onset
Homo sapiens, DisGeNET, all sources

UMLS: C0741281
Class: Disease or Syndrome

Score below 0.1, mostly text-mined (18):
DPP4 CRP ALB STS CYP2D6 EDN1 GRK5 IFNG REN SI SLC5A2 APLN MGAM ADIPOQ NTM GGTLC1 LOC102724197 LOC107987479
